Skin - Not Sun Exposed (Suprapubic) Male 40-49
Homo sapiens, Enrichr library GTEx Tissues V8 2023

Set type: genes expressed above or below average in a tissue or tissue sample
Resource: https://gtexportal.org/home/

Up-regulated or higher (100):
GATA3 ANXA8L1 IL20RB ACAD9 WFDC5 DSC3 IRF6 DEGS1 TP63 DMKN OLIG3 IRX3 COL7A1 PM20D1 PLA2G4F CYP4F22 HR ZNF273 CAPNS2 CST6 PSAPL1 PERP IFFO2 HS3ST6 VANGL2
TGM5 TOP6BL LRIT2 CDHR1 PGLYRP4 CARD18 DGAT2L6 CCL27 TNFRSF19 AHNAK2 SDR42E1 GJB4 AADACL2 PARD6G ELOVL3 NIPAL4 SPINT3 AWAT2 BPIFC PNPLA5 PPP1R14C PLA2G2F CDX4 SP6 SRD5A1
LGALS7B LYPD6B GAN KRT1 SLC39A2 GJB5 AADACL3 KRT77 PNLIPRP3 POU2F3 TNFRSF18 SDC1 CPA4 TMEM254 KRT79 LY6G6C PKP1 TINCR COL17A1 LIPK IL20RA IGFL2 KRTDAP FOXN1 CLDN1
MLANA HOXC13 KCNK7 IRX4 SERPINB5 NKPD1 KRT80 TMEM45A KRT14 DNASE1L2 LAMB4 KLC3 SEC14L6 ACER1 ARHGEF19 PPP1R13L EFNA3 TFAP2C CD207 GJB3 KRT17 TFAP2A AWAT1 GAL3ST4 TNS4
